Organism: Mus musculus
Source: Mouse Genome Informatics, Mammalian Phenotype annotations of single-gene genotypes

Genes whose perturbation gives this phenotype (6):
- Crh (corticotropin releasing hormone): Crh<tm1Maj>/Crh<tm1Maj> PMID:7830793
- Crhr1 (corticotropin releasing hormone receptor 1): Crhr1<tm1Klee>/Crhr1<tm1Klee> PMID:9655498
- Nr3c1 (nuclear receptor subfamily 3, group C, member 1): Nr3c1<tm1Dage>/Nr3c1<tm1Dage> PMID:19017639; Nr3c1<tm1Dage>/Nr3c1<+> PMID:19017639
- Pbx1 (pre B cell leukemia homeobox 1): Pbx1<tm1.1Febe>/Pbx1<+> PMID:17082260
- Pdpk1 (3-phosphoinositide dependent protein kinase 1): Pdpk1<tm1Dral>/Pdpk1<tm1Dral> PMID:18347057
- Pomc (pro-opiomelanocortin-alpha): Pomc<tm1Low>/Pomc<tm1Low> PMID:17095588

Phenotype: decreased adrenal gland zona fasciculata size
decrease in the size of the wide middle zone of the adrenal cortex that produces cortisol
Identifier: MP:0014287
Synonyms: reduced adrenal gland zona fasciculata size
Parent terms: is a abnormal adrenal gland zona fasciculata size
